Organism: Rattus norvegicus
Source: miEAA, GO Annotations indirect mature

microRNAs (1):
rno-miR-378a-3p

microRNA set: female meiosis I (GO:0007144)
